# SHWACHMAN-DIAMOND SYNDROME 1

Organism: Homo sapiens
Source: DisGeNET, all sources
Class: Disease or Syndrome

Score 0.3 or more (1):
- SBDS (SBDS ribosome maturation factor)

Score 0.1 to 0.3 (2):
SRP54, TYW1

Score below 0.1, mostly text-mined (4):
FLT1, MDK, PTGS2, VEGFA

UMLS: C4692625
